abnormal chorionic plate morphology
Mus musculus (genes given as human orthologs), Harmonizome dataset MPO Gene-Phenotype Associations

any structural anomaly of the portion of the chorion from which chorionic villi develop that establish a connection with the endometrium, giving rise to the fetal portion of the mature placenta (Mammalian Phenotype Ontology, MP_0004560)

Link: http://www.informatics.jax.org/searches/Phat.cgi?id=MP:0004560
Set type: phenotype
Association: gene-phenotype associations from phenotyping studies of knockout mice
Measurement: association by various assays depending on phenotype

Genes (13):
- ARNT (aryl hydrocarbon receptor nuclear translocator)
- CCN1 (cellular communication network factor 1)
- COMMD1 (copper metabolism domain containing 1)
- ELAVL1 (ELAV like RNA binding protein 1)
- ENPP2 (ectonucleotide pyrophosphatase/phosphodiesterase 2)
- FOSL1 (FOS like 1, AP-1 transcription factor subunit)
- GCM1 (GCM transcription factor 1)
- GJB3 (gap junction protein beta 3)
- NOTCH2 (notch receptor 2)
- PNPLA6 (patatin like domain 6, lysophospholipase)
- PPARG (peroxisome proliferator activated receptor gamma)
- SPINT1 (serine peptidase inhibitor, Kunitz type 1)
- SS18 (SS18 subunit of BAF chromatin remodeling complex)
